Organism: Homo sapiens
Source: ChEA3 tissue library, hematopoietic
Content: genes co-expressed with the factor in samples of this tissue

Co-expressed genes (300):
CA5A, TLCD2, NANOG, SSTR2, SH2D3A, MYH7B, SCN3B, ZNF382, DRAXIN, AC016712.1, PDE4C, GGT6, SLC28A2, ADAM29, SLC7A14, HAMP, OPRD1, NPFFR1, CFAP74, SULT2A1, SYNPO2L, TCF23, PRR19, LGI1, CHST6,
PLPP2, KIR3DX1, NPHP1, MOGAT3, TSPAN10, FER1L4, RFTN2, DENND2A, SLC29A4, TSLIG3C, CTC-543D15.1, ZNF843, TACC2, HAP1, CHDH, USHBP1, PIGR, SLC52A1, CA6, WTIP, AC111200.2, SLC16A10, PRR27, CTC-281F24.3, CA14,
CATSPERG, DACT3, RIMS2, POPDC1, FFAR2, NOS1, ADGRF1, A1BG, RP11-111M22.2, PRKN, ADAMTS4, SAMD5, C2orf92, MOBP, PCDHB1, MDS2, PLA2G4C, BMPR1A, CA13, MARVELD3, GTF2IP7, FFAR4, CHRNB4, UGT1A1, OTUD6A,
SLC51A, GHR, SCRG1, ZNF554, ZNF969P, ONECUT3, HMGB1P39, KSR2, WNT9B, HES2, CPAMD8, TFAP4, ZNF483, LRRC36, RP1-34L19.1, GIPR, WDR31, STMND1, RBM22P2, ZNF713, GABRG3, TMEM52B, ZNF793, ARPIN, SPATA17,
PCDHGA8, AL365202.1, SYP, SLC1A6, MAS1, SIM2, LRRC56, CCDC27, CDKL5, GJC1, AC073065.3, CDON, TMEM213, AL049794.1, KCTD19, PSMD10P2, SLC24A2, MCMDC2, RGS9, GTF2IRD1, IFT22, ATP6V0D2, EML1, TYRO3, LRRC74B,
AP4S1, ZBTB8A, CCR4, CDH18, CATSPERB, HERC2P8, NMNAT1, GLB1L3, ZNF774, AC010287.1, RP11-307A17.2, CCDC30, CLCN2, DSG3, PCDHB9, RP11-586D19.1, TNNT2, PRELID3A, SPIRE2, MPLKIP, BCAS4, PROSER3, FARP1, KB-1980E6.2, PRSS27,
RBFOX3, IQANK1, SLC36A2, KCNJ5, LIPG, PGBD5, HERC2P5, FBXO27, SLC30A2, OTUD7B, RP11-809N15.3, TMEM130, CYP3A43, C5AR2, KCNH6, CLDN4, SCIN, CPT1C, PKD1L2, UQCRHL, RPL21P119, DNAL1, MTFMT, ZNF716, RP13-130D24.1,
C3orf70, SLC1A2, BEND2, SPATA21, RP11-124D2.7, P2RX5-TAX1BP3, STRA6, RP11-15G8.1, LASP1NB, XKR4, FBXO48, SLC35A3, PROM2, RPLP0P2, RP1-296G17.3, OPA3, PCDHA5, FLT3LG, RP11-231P20.2, KCNK3, RP11-382D8.5, RERG, NRXN3, PHYHD1, ARHGEF4,
AS3MT, FUT2, REXO1L1P, RP11-58E21.1, RP11-597G23.1, ATCAY, MEIOC, KIAA1210, MYO15A, MORN3, RP11-286N22.8, MRPS17P1, SEC14L6, DMWD, TTC16, SNX29P2, TRIM73, CTD-2206N4.4, AC092933.4, ZBTB8B, AIPL1, LUZP2, BICDL1, PCDHA4, STPG1,
MAPK13, A2ML1, GEMIN6, CTRC, ITIH5, ADRB3, KLC3, PODNL1, RAET1E, DISP2, LRIG2, MOCS3, CAMK2B, AC110926.4, RPL3P2, CCL16, ALDH1L1, DNAJC5B, ODAPH, ZNF556, DCDC1, RP11-44F14.1, PLXDC1, VSTM4, CEP126,
TMEM134, PKD2L2, RAB3B, FAM124A, SLC47A1, RP11-347C12.3, SOX13, ASGR1, MGAT4C, PRELP, AC009967.3, CIMIP5, IYD, CIBAR1P2, RP11-617J18.1, CX3CL1, GRAMD2A, DMC1, YWHAQP5, CCDC38, ZFP14, IL12RB1, RP11-613M5.2, COX18, RP11-47I22.4,
RPS3AP26, CTB-167G5.6, ACOXL, FITM2, PLXNA3, TRPV3, PTGR2, CHST5, RNF207, RPS3AP5, RP11-16F15.2, TMEM120B, IL17RD, CFAP221, ST8SIA1, CYP4F11, HCAR1, ASB18, ABCB5, GPR83, MANSC1, NR1I3, Z97634.3, EYS, SLC25A42

Transcription factor: ESR2 (estrogen receptor 2)
